Gene list: GOBP_REGULATION_OF_INTESTINAL_LIPID_ABSORPTION
Species: Mus musculus
Database: MSigDB 2026.2.Mm, GO biological process
Description: regulation of intestinal lipid absorption
Exact source: GO:1904729

Members (14):
Abcg5 Abcg8 Apoa1 Apoa2 Apoa4 Cldn15 Cldn2 Cyp8b1 Dgat1 Enpp7 Lep Lpcat3 Prap1 Soat2
